Organism: Aspergillus nidulans FGSC A4
Source: Gene Ontology annotations
Aspect: biological process
Evidence codes: ISS sequence or structural similarity

Genes annotated directly (1):
- lig4: involved in, ISS

GO term: double-strand break repair via classical nonhomologous end joining
An instance of double-strand break repair via nonhomologous end joining that requires a number of factors important for V(D)J recombination, including the KU70/80 heterodimer (KU), XRCC4, ligase IV, and DNA-PKcs in mammals. It does not produce translocations (as opposed to the alternative nonhomologous end joining).
Identifier: GO:0097680
Synonyms: canonical nonhomologous end joining
Parent terms: is a double-strand break repair via nonhomologous end joining
